microRNA set: SLCO5A1
Species: Homo sapiens
Database: miEAA, miRTarBase mature

microRNAs (36):
hsa-miR-320e, hsa-miR-548t-5p, hsa-miR-548az-5p, hsa-miR-93-5p, hsa-miR-6128, hsa-miR-6769b-3p, hsa-miR-519c-3p, hsa-miR-526b-3p, hsa-miR-3926, hsa-miR-4731-3p, hsa-miR-6817-3p, hsa-miR-3190-5p, hsa-miR-603, hsa-miR-4511, hsa-miR-106a-5p, hsa-miR-519a-3p, hsa-miR-548b-3p, hsa-miR-3183, hsa-miR-4684-5p, hsa-miR-7110-3p, hsa-miR-4723-3p, hsa-miR-17-5p, hsa-miR-6873-3p, hsa-miR-767-5p, hsa-miR-20a-5p,
hsa-miR-548s, hsa-miR-519b-3p, hsa-miR-1276, hsa-miR-20b-5p, hsa-miR-192-3p, hsa-miR-4801, hsa-miR-519d-3p, hsa-miR-6892-3p, hsa-miR-6849-3p, hsa-miR-106b-5p, hsa-miR-8485
